Organism: Rattus norvegicus
Source: miEAA, miRTarBase mature

microRNAs (1):
- rno-miR-378a-3p

microRNA set: Wnt10a
